Organism: Caenorhabditis elegans
Source: WormEnrichr library Coexpression Predicted GO Biological Process 2018
Set type: genes predicted for the term from their co-expression with genes already linked to it

Genes (198):
abt-1, abt-5, abt-6, acdh-8, acl-13, alg-3, alg-4, anp-1, ant-1.3, ant-1.4, aqp-3, B0207.7, B0218.5, B0524.2, C02G6.2, C03C10.2, C05C12.1, C06A8.6, C08F8.6, C09D4.3, C10G11.8, C14A4.13, C14C10.1, C18H7.4, C25A8.5,
C27A7.5, C27D6.11, C27D8.1, C28A5.6, C28F5.4, C33F10.12, C34B2.3, C35E7.10, C49C8.1, C50F4.10, C55B7.10, C55C3.4, C56A3.8, C56G2.5, catp-4, cbs-2, cdc-25.4, clp-3, clp-6, cnnm-4, cnnm-5, cpb-1, cpb-2, cyc-2.2, cyn-2,
cysl-4, D2024.1, D2045.5, dhhc-12, dot-1.3, elo-7, elo-8, F17E9.3, F21F3.2, F22B3.8, F23C8.7, F23C8.8, F25F2.1, F26A1.3, F26A1.4, F26E4.5, F32B4.2, F33D11.7, F35C11.3, F36H12.9, F37A4.5, F38E1.3, F41G3.5, F53C3.1, F56F4.3,
F57B9.8, F59A3.8, F59A6.4, fer-1, fis-1, fog-3, frk-1, gcy-2, glna-3, glo-4, gskl-2, gsp-3, gsp-4, H05L14.1, hcp-2, hecw-1, his-70, K06H7.8, K07A3.3, K09B11.5, K09E4.1, K11C4.1, kin-21, kin-24, kin-26,
kin-35, kin-5, kmo-2, M05D6.1, M7.7, marc-1, marc-2, mib-1, mps-3, msp-38, msp-77, nape-2, ncr-2, nkb-2, pck-3, R05H5.4, R10D12.10, R11E3.1, R13H9.6, rnh-1.1, rpn-6.2, scrm-5, scrm-6, scrm-7, scrm-8,
snf-10, snf-2, snf-5, snf-7, snf-9, snpc-1.3, spe-10, spe-12, spe-15, spe-17, spe-19, spe-21, spe-4, spe-41, spe-5, spe-55, spe-6, spe-8, sulp-6, T05A7.6, T05C12.1, T05F1.8, T06C10.3, T09B4.7, T11F8.4,
T15B12.2, T19D12.5, T21G5.1, T25B9.4, T25B9.5, tag-191, tag-314, tag-329, tag-344, ttbk-2.1, ttbk-2.2, ttbk-8.1, ttbk-8.2, twk-37, uggt-2, W01B6.5, W02B12.12, W03A5.1, W03G9.5, W06F12.3, wht-4, wht-5, wht-6, wht-8, Y106G6D.4,
Y106G6E.1, Y116A8C.24, Y38H8A.4, Y39G8C.2, Y43C5B.2, Y47G6A.13, Y52D5A.2, Y65B4A.9, Y69E1A.3, Y69F12A.1, Y71F9AL.2, ZC581.2, ZC581.7, ZK1251.3, ZK354.2, ZK354.6, ZK507.1, ZK507.3, ZK596.2, ZK622.1, ZK666.8, ZK945.8, ZK970.8

Gene set: organic cyclic compound biosynthetic process (GO:1901362)
